spindle midzone
Drosophila melanogaster, Gene Ontology annotations

The area in the center of the spindle where the spindle microtubules from opposite poles overlap.

Identifier: GO:0051233
Synonyms: central spindle; spindle equator
Parent terms: is a cellular anatomical structure; part of spindle
Child terms with annotated genes: mitotic spindle midzone (10); meiotic spindle midzone (7)
Aspect: cellular component
Evidence codes: IBA biological aspect of ancestor; IDA direct assay; IEA electronic annotation; ISS sequence or structural similarity

Genes annotated directly (14):
- Arl8 (ADP ribosylation factor-like 8): located in, ISS PMID:15331635
- aurB (aurora B): is active in, IBA | located in, IDA PMID:16055508; IEA
- borr (borealin-related): is active in, IBA | located in, IDA PMID:16224046
- CycB (Cyclin B): located in, IDA PMID:17251266
- feo (fascetto): located in, IDA PMID:15341744
- Incenp (Inner centromere protein): located in, IDA PMID:16055508; IDA PMID:16824953
- Klp3A (Kinesin-like protein at 3A): located in, IDA PMID:14528012
- Mgtor (Megator): located in, IDA PMID:15356261
- mud (mushroom body defect): located in, IDA PMID:16510791
- rod (rough deal): located in, IDA PMID:22685323
- sqh (spaghetti squash): located in, IDA PMID:16174742
- sub (subito): located in, IDA PMID:16055508; IDA PMID:17077127
- Zw10 (Zeste-white 10): located in, IDA PMID:22685323
- Zwilch (zwilch): located in, IDA PMID:22685323

Genes annotated directly: is active in, IBA (11):
aurA, aust, CG15306, CG18190, CG2955, CG32371, Det, Eb1, Mst27D, RacGAP84C, tum

Further genes annotated to more specific terms (8):
Grip71, Klp67A, Moe, pav, polo, sip2, Slik, sofe
